Cell type: Positive mesenchymal stem cell, Bone marrow
Species: Homo sapiens
Database: CellMarker 2.0
Papers: Single-cell Transcriptomic Analysis Reveals the Cellular Heterogeneity of Mesenchymal Stem Cells. Genomics, proteomics & bioinformatics 2022 (PMID 35123072)
Tissue: Bone marrow
Condition: normal

Marker genes (3):
- ENG (endoglin): experiment (PMID 35123072)
- NT5E (5'-nucleotidase ecto): reported as CD73; experiment (PMID 35123072)
- THY1 (Thy-1 cell surface antigen): reported as CD90; experiment (PMID 35123072)
